Organism: Homo sapiens
Source: Enrichr library GWAS Catalog 2025
Set type: genes mapped to variants associated with a trait
Resource: https://www.ebi.ac.uk/gwas

Genes (209):
AGAP5, AGBL4, AKAP6, ANXA4, AOPEP, ARHGAP10, ARHGAP26, ARMH3, ARNT2, ASAH1, ATXN1, BCAT1, BEST3, BMP2, CALU, CAMK2D, CAND2, CASQ2, CASZ1, CAV1, CAV2, CCDC92, CDK6, CDKN1A, CDKN2C,
CEP68, CEP85L, CFL2, CGA, CGNL1, CHRNA1, CNTN5, COG5, CREB5, CRK, CUL4A, CUX2, CYTH1, DEK, DGKB, DMRTA2, DNAH10, DPF3, EFNA5, EPHA3, ERBB4, ESR2, EYA4, FAF1, FAM13B,
FAM161A, FAM241A, FBN2, FBRSL1, FBXO32, FGF5, FKBP7, FRMD4B, FXR2, GATA4, GJA1, GJA5, GMCL1, GNB4, GOPC, GORAB, GOSR2, GSDMB, GTF2I, GTF2IRD2, GYPC, HAND2, HBEGF, HCN4, HERC1,
HIP1R, HSF2, HSPG2, IGF1R, IL6R, IRF2BPL, KCND3, KCNH2, KCNJ2, KCNJ5, KCNN2, KCNN3, KDM1B, KDM3A, KIF3C, KIFAP3, KLHL38, KRR1, LHX3, LRIG1, LRMDA, LRRC10, LRRC74A, MAPT, MBD5,
MEX3C, MLLT3, MTHFD1, MTHFR, MTSS1, MYH6, MYH7, MYO18B, MYO1C, MYOCD, MYOT, MYOZ1, MYPN, NACA, NAV2, NEBL, NEURL1, NKX2-5, NME5, NPPA, NR3C1, NRBF2, NTMT2, NUCKS1, NUDT13,
NUDT3, OPN1SW, ORMDL3, PAK2, PCM1, PHLDA1, PHLDB2, PI16, PITX1, PITX2, PITX3, PKD2L2, PKP2, PLCXD2, PLN, PMVK, POLR2A, PPFIA4, PPP2R3A, PRDM8, PRRX1, PSMB7, PTK2, RASSF8, RBM20,
REC114, REEP1, REEP3, RNF11, RPL3L, RPS2, SCMH1, SCN10A, SCN5A, SGCG, SH3PXD2A, SIRT1, SLC1A4, SLC24A2, SLC25A26, SLC27A6, SLC35F1, SLC41A1, SLC9B1, SLIT3, SMAD7, SMIM29, SNRNP27, SNX6, SORL1,
SOX15, SPATS2L, SSPN, STC2, SUN1, SYK, SYNE2, SYNPO2L, TBX3, TBX5, THRB, TLE3, TNFSF12, TNFSF12-TNFSF13, TTN, TUBA8, UACA, UBE4B, USP3, USP34, USP36, UST, WDR1, WIPF1, WNT3,
WNT8A, XPO1, XPO7, XXYLT1, YWHAE, ZFHX3, ZNF292, ZNF462, ZPBP2

Set: ATRIAL FIBRILLATION
